Organism: Homo sapiens
Source: Harmonizome dataset GeneRIF Biological Term Annotations
Set type: biological term
Association: gene-biological term associations from literature-supported statements describing functions of genes
Measurement: association by literature curation

Genes (44):
- AQP4 (aquaporin 4)
- BDKRB2 (bradykinin receptor B2)
- CDH1 (cadherin 1)
- CDH2 (cadherin 2)
- DSP (desmoplakin)
- EDN1 (endothelin 1)
- EGF (epidermal growth factor)
- F2R (coagulation factor II thrombin receptor)
- F2RL1 (F2R like trypsin receptor 1)
- F2RL2 (coagulation factor II thrombin receptor like 2)
- FGF1 (fibroblast growth factor 1)
- GJA1 (gap junction protein alpha 1)
- GJA3 (gap junction protein alpha 3)
- GJA4 (gap junction protein alpha 4)
- GJA5 (gap junction protein alpha 5)
- GJA8 (gap junction protein alpha 8)
- GJB1 (gap junction protein beta 1)
- GJB2 (gap junction protein beta 2)
- GJB3 (gap junction protein beta 3)
- GJB4 (gap junction protein beta 4)
- GJB6 (gap junction protein beta 6)
- GJC1 (gap junction protein gamma 1)
- GJD2 (gap junction protein delta 2)
- GJD3 (gap junction protein delta 3)
- KCNN4 (potassium calcium-activated channel subfamily N member 4)
- KIT (KIT proto-oncogene, receptor tyrosine kinase)
- MAPK8 (mitogen-activated protein kinase 8)
- MAPK8IP1 (mitogen-activated protein kinase 8 interacting protein 1)
- NKX2-5 (NK2 homeobox 5)
- NONO (non-POU domain containing octamer binding)
- P2RY12 (purinergic receptor P2Y12)
- PGR (progesterone receptor)
- PTGS2 (prostaglandin-endoperoxide synthase 2)
- PTH (parathyroid hormone)
- RAB20 (RAB20, member RAS oncogene family)
- RUNX1 (RUNX family transcription factor 1)
- RUNX1T1 (RUNX1 partner transcriptional co-repressor 1)
- STAMBP (STAM binding protein)
- TEAD4 (TEA domain transcription factor 4)
- TGFB2 (transforming growth factor beta 2)
- TJP1 (tight junction protein 1)
- TNF (tumor necrosis factor)
- TNFRSF10B (TNF receptor superfamily member 10b)
- TUBB2A (tubulin beta 2A class IIa)

Gene list: connexin
